inosine
Homo sapiens, Harmonizome dataset GeneRIF Biological Term Annotations

A purine nucleoside in which hypoxanthine is attached to ribofuranose via a beta-N(9)-glycosidic bond. (Chemical Entities of Biological Interest Ontology, CHEBI_17596)

Set type: biological term
Association: gene-biological term associations from literature-supported statements describing functions of genes
Measurement: association by literature curation

Genes (10):
TPMT PNP SLC28A2 ITPA ADARB1 ADA IMPDH1 SLC29A1 IMPDH2 ENO2
